MP:0008735 increased susceptibility to endotoxin shock
Mus musculus, Enrichr library MGI Mammalian Phenotype 2017

Set type: genes associated with a phenotype

Genes (48):
- Trafd1 (TRAF type zinc finger domain containing 1)
- Tbk1 (TANK-binding kinase 1)
- Fos (Fos proto-oncogene, AP-1 transcription factor subunit)
- Procr (protein C receptor, endothelial)
- Tia1 (cytotoxic granule-associated RNA binding protein 1)
- Lat2 (linker for activation of T cells family, member 2)
- Atf2 (activating transcription factor 2)
- Il6st (interleukin 6 signal transducer)
- Pilra (paired immunoglobin-like type 2 receptor alpha)
- Casp12 (caspase 12)
- Nlrc3 (NLR family, CARD domain containing 3)
- Lgals3bp (lectin, galactoside-binding, soluble, 3 binding protein)
- Pias1 (protein inhibitor of activated STAT 1)
- Cmklr1 (chemerin chemokine-like receptor 1)
- Otc (ornithine transcarbamylase)
- Mertk (MER proto-oncogene tyrosine kinase)
- Bcr (BCR activator of RhoGEF and GTPase)
- Thbd (thrombomodulin)
- Rcan1 (regulator of calcineurin 1)
- Pcsk1 (proprotein convertase subtilisin/kexin type 1)
- Stat3 (signal transducer and activator of transcription 3)
- Lep (leptin)
- Treml1 (triggering receptor expressed on myeloid cells-like 1)
- Arrb2 (arrestin, beta 2)
- Srxn1 (sulfiredoxin 1 homolog (S. cerevisiae))
- Gfi1 (growth factor independent 1 transcription repressor)
- Nr4a1 (nuclear receptor subfamily 4, group A, member 1)
- Lif (leukemia inhibitory factor)
- Slpi (secretory leukocyte peptidase inhibitor)
- Ash1l (ASH1 like histone lysine methyltransferase)
- Ptgs2 (prostaglandin-endoperoxide synthase 2)
- Mefv (Mediterranean fever)
- Kcnj8 (potassium inwardly-rectifying channel, subfamily J, member 8)
- Ncoa3 (nuclear receptor coactivator 3)
- Dusp1 (dual specificity phosphatase 1)
- Smpdl3b (sphingomyelin phosphodiesterase, acid-like 3B)
- Mir146 (microRNA 146)
- Mst1r (macrophage stimulating 1 receptor (c-met-related tyrosine kinase))
- Fes (Fes proto-oncogene, tyrosine kinase)
- Tnf (tumor necrosis factor)
- Jund (jun D proto-oncogene, AP-1 transcription factor subunit)
- Hnrnpd (heterogeneous nuclear ribonucleoprotein D)
- Il10 (interleukin 10)
- Lepr (leptin receptor)
- Usp18 (ubiquitin specific peptidase 18)
- Tnfrsf1a (tumor necrosis factor receptor superfamily, member 1a)
- Sigirr (single immunoglobulin and toll-interleukin 1 receptor (TIR) domain)
- Serpina6 (serine (or cysteine) peptidase inhibitor, clade A, member 6)
